Organism: Homo sapiens
Source: Harmonizome dataset GO Biological Process Annotations 2025
Set type: biological process
Association: gene-biological process associations from curated gene annotations
Measurement: association by literature curation

Genes (95):
- A3GALT2 (alpha 1,3-galactosyltransferase 2)
- ABCD3 (ATP binding cassette subfamily D member 3)
- ABO (ABO, alpha 1-3-N-acetylgalactosaminyltransferase and alpha 1-3-galactosyltransferase)
- ACACA (acetyl-CoA carboxylase alpha)
- ACACB (acetyl-CoA carboxylase beta)
- ACLY (ATP citrate lyase)
- ACSF3 (acyl-CoA synthetase family member 3)
- ACSL1 (acyl-CoA synthetase long chain family member 1)
- ACSL4 (acyl-CoA synthetase long chain family member 4)
- ACSM1 (acyl-CoA synthetase medium chain family member 1)
- ACSM2A (acyl-CoA synthetase medium chain family member 2A)
- ACSM2B (acyl-CoA synthetase medium chain family member 2B)
- ACSM3 (acyl-CoA synthetase medium chain family member 3)
- ACSM4 (acyl-CoA synthetase medium chain family member 4)
- ACSM5 (acyl-CoA synthetase medium chain family member 5)
- ACSM6 (acyl-CoA synthetase medium chain family member 6)
- ACSS2 (acyl-CoA synthetase short chain family member 2)
- AGPAT3 (1-acylglycerol-3-phosphate O-acyltransferase 3)
- AGPAT4 (1-acylglycerol-3-phosphate O-acyltransferase 4)
- AGPAT5 (1-acylglycerol-3-phosphate O-acyltransferase 5)
- AGPS (alkylglycerone phosphate synthase)
- B3GALT1 (beta-1,3-galactosyltransferase 1)
- BCKDK (branched chain keto acid dehydrogenase kinase)
- CBR4 (carbonyl reductase 4)
- CD163L1 (CD163 molecule like 1)
- CLN8 (CLN8 transmembrane ER and ERGIC protein)
- CYP17A1 (cytochrome P450 family 17 subfamily A member 1)
- CYP19A1 (cytochrome P450 family 19 subfamily A member 1)
- CYP21A2 (cytochrome P450 family 21 subfamily A member 2)
- CYP51A1 (cytochrome P450 family 51 subfamily A member 1)
- DHRS11 (dehydrogenase/reductase 11)
- DHRS7B (dehydrogenase/reductase 7B)
- ELOVL4 (ELOVL fatty acid elongase 4)
- FAR1 (fatty acyl-CoA reductase 1)
- FASN (fatty acid synthase)
- FDFT1 (farnesyl-diphosphate farnesyltransferase 1)
- FDXR (ferredoxin reductase)
- FITM1 (fat storage inducing transmembrane protein 1)
- FITM2 (fat storage inducing transmembrane protein 2)
- FLVCR1 (FLVCR choline and heme transporter 1)
- GBA1 (glucosylceramidase beta 1)
- GBA2 (glucosylceramidase beta 2)
- GBGT1 (globoside alpha-1,3-N-acetylgalactosaminyltransferase 1 (FORS blood group))
- GGPS1 (geranylgeranyl diphosphate synthase 1)
- GLT6D1 (glycosyltransferase 6 domain containing 1)
- GNPAT (glyceronephosphate O-acyltransferase)
- GPAT4 (glycerol-3-phosphate acyltransferase 4)
- HMGCR (3-hydroxy-3-methylglutaryl-CoA reductase)
- HSD17B1 (hydroxysteroid 17-beta dehydrogenase 1)
- HSD17B3 (hydroxysteroid 17-beta dehydrogenase 3)
- HSD17B8 (hydroxysteroid 17-beta dehydrogenase 8)
- HSD3B1 (hydroxy-delta-5-steroid dehydrogenase, 3 beta- and steroid delta-isomerase 1)
- HSD3B2 (hydroxy-delta-5-steroid dehydrogenase, 3 beta- and steroid delta-isomerase 2)
- HTD2 (hydroxyacyl-thioester dehydratase type 2)
- IDI1 (isopentenyl-diphosphate delta isomerase 1)
- IDI2 (isopentenyl-diphosphate delta isomerase 2)
- LIPC (lipase C, hepatic type)
- LIPG (lipase G, endothelial type)
- LMBR1 (limb development membrane protein 1)
- LPCAT1 (lysophosphatidylcholine acyltransferase 1)
- LPL (lipoprotein lipase)
- MBOAT1 (membrane bound glycerophospholipid O-acyltransferase 1)
- MCAT (malonyl-CoA-acyl carrier protein transacylase)
- MLXIPL (MLX interacting protein like)
- MLYCD (malonyl-CoA decarboxylase)
- MUSK (muscle associated receptor tyrosine kinase)
- MVD (mevalonate diphosphate decarboxylase)
- MVK (mevalonate kinase)
- NDUFAB1 (NADH:ubiquinone oxidoreductase subunit AB1)
- OLAH (oleoyl-ACP hydrolase)
- OXSM (3-oxoacyl-ACP synthase, mitochondrial)
- PCYT2 (phosphate cytidylyltransferase 2, ethanolamine)
- PDSS1 (decaprenyl diphosphate synthase subunit 1)
- PDSS2 (decaprenyl diphosphate synthase subunit 2)
- PEDS1 (plasmanylethanolamine desaturase 1)
- PEX7 (peroxisomal biogenesis factor 7)
- PIP5K1A (phosphatidylinositol-4-phosphate 5-kinase type 1 alpha)
- PLA2G1B (phospholipase A2 group IB)
- PNLIP (pancreatic lipase)
- PNLIPRP1 (pancreatic lipase related protein 1)
- PNLIPRP2 (pancreatic lipase related protein 2 (gene/pseudogene))
- PNLIPRP3 (pancreatic lipase related protein 3)
- PRKAA1 (protein kinase AMP-activated catalytic subunit alpha 1)
- PRKAA2 (protein kinase AMP-activated catalytic subunit alpha 2)
- PRLR (prolactin receptor)
- RDH8 (retinol dehydrogenase 8)
- RICTOR (RPTOR independent companion of MTOR complex 2)
- SELENOI (selenoprotein I)
- SRD5A1 (steroid 5 alpha-reductase 1)
- SRD5A2 (steroid 5 alpha-reductase 2)
- SREBF1 (sterol regulatory element binding transcription factor 1)
- ST3GAL2 (ST3 beta-galactoside alpha-2,3-sialyltransferase 2)
- ST3GAL4 (ST3 beta-galactoside alpha-2,3-sialyltransferase 4)
- SYCP2 (synaptonemal complex protein 2)
- XBP1 (X-box binding protein 1)

Gene set: lipid biosynthetic process
The chemical reactions and pathways resulting in the formation of lipids, compounds soluble in an organic solvent but not, or sparingly, in an aqueous solvent. (Gene Ontology, GO_0008610)
Link: http://amigo.geneontology.org/amigo/term/GO:0008610
